osteoarthritis
Mus musculus, Alliance of Genome Resources disease annotations

An arthritis that has material basis in worn out cartilage located in joint.

Identifier: DOID:8398
Synonyms: degenerative arthritides; Degenerative Arthritis; degenerative joint disease; DIPOA; GOA1; hypertrophic arthritis
Parent terms: is a rheumatic disease; is a arthritis; is a Diseases of the Aged
Evidence codes: IEA electronic annotation; TAS traceable author statement

Associated genes (155):
- Acan: implicated via orthology, IEA based on ACAN (Hsa) | marker via orthology, IEA based on Acan (Rno)
- Adam12: implicated via orthology, IEA based on ADAM12 (Hsa)
- Adamts14: implicated via orthology, IEA based on ADAMTS14 (Hsa)
- Adamts5: marker via orthology, IEA based on ADAMTS5 (Hsa), Adamts5 (Rno)
- Ager (advanced glycosylation end product-specific receptor): marker via orthology, IEA based on Ager (Rno)
- Anxa2: marker via orthology, IEA based on ANXA2 (Hsa)
- Anxa5: marker via orthology, IEA based on ANXA5 (Hsa)
- Ar: implicated via orthology, IEA based on AR (Hsa)
- Aspn: implicated via orthology, IEA based on ASPN (Hsa)
- Atf6: marker via orthology, IEA based on Atf6 (Rno)
- Atp7a: implicated, TAS (Atp7a<Mo-blo>) PMID:8895222
- B2m: marker via orthology, IEA based on B2M (Hsa)
- Bad: marker via orthology, IEA based on BAD (Hsa)
- Bag6 (BCL2-associated athanogene 6): implicated via orthology, IEA based on BAG6 (Hsa)
- Bax: marker via orthology, IEA based on BAX (Hsa), Bax (Rno)
- Bcl2: marker via orthology, IEA based on BCL2 (Hsa), Bcl2 (Rno)
- Becn1: marker via orthology, IEA based on BECN1 (Hsa), Becn1 (Rno)
- Bglap: implicated via orthology, IEA based on BGLAP (Hsa); IEA based on Bglap (Rno) | marker via orthology, IEA based on BGLAP (Hsa)
- Bglap2 (bone gamma-carboxyglutamate protein 2): marker via orthology, IEA based on BGLAP (Hsa) | implicated via orthology, IEA based on Bglap (Rno); IEA based on BGLAP (Hsa)
- Bglap3: implicated via orthology, IEA based on BGLAP (Hsa); IEA based on Bglap (Rno) | marker via orthology, IEA based on BGLAP (Hsa)
- Bmp2: implicated via orthology, IEA based on BMP2 (Hsa)
- Bmp4: implicated via orthology, IEA based on BMP4 (Hsa)
- Bmp7 (bone morphogenetic protein 7): implicated, TAS (Bmp7<tm1.1Dgra>) PMID:25889639
- Bmpr1a: implicated, TAS PMID:15492776
- Casp12 (caspase 12): marker via orthology, IEA based on Casp12 (Rno)
- Casp3: marker via orthology, IEA based on Casp3 (Rno)
- Casp6: marker via orthology, IEA based on Casp6 (Rno)
- Casp7: marker via orthology, IEA based on Casp7 (Rno)
- Casp8: marker via orthology, IEA based on Casp8 (Rno)
- Casp9: marker via orthology, IEA based on Casp9 (Rno)
- Cav1: marker via orthology, IEA based on Cav1 (Rno)
- Ccl22 (C-C motif chemokine ligand 22): marker via orthology, IEA based on CCL22 (Hsa)
- Ccr4: marker via orthology, IEA based on CCR4 (Hsa)
- Cd36: marker via orthology, IEA based on Cd36 (Rno); IEA based on CD36 (Hsa) | implicated via orthology, IEA based on CD36 (Hsa)
- Cdkn2a: marker via orthology, IEA based on Cdkn2a (Rno)
- Chi3l1: marker via orthology, IEA based on Chi3l1 (Rno)
- Chit1: marker via orthology, IEA based on Chit1 (Rno)
- Cilp: implicated via orthology, IEA based on CILP (Hsa)
- Clec3b: implicated via orthology, IEA based on CLEC3B (Hsa)
- Col10a1: marker via orthology, IEA based on Col10a1 (Rno)
- Col11a1: implicated, TAS (Col11a1<cho>) PMID:13130470
- Col1a1: implicated via orthology, IEA based on COL1A1 (Hsa) | marker via orthology, IEA based on COL1A1 (Hsa), Col1a1 (Rno)
- Col2a1: implicated via orthology, IEA based on COL2A1 (Hsa), Col2a1 (Rno); IEA based on COL2A1 (Hsa)
- Col9a1: implicated, TAS (Col9a1<tm1Jae>) PMID:11680679
- Ctnnb1: marker via orthology, IEA based on Ctnnb1 (Rno)
- Cyp19a1: implicated via orthology, IEA based on CYP19A1 (Hsa)
- Ddit3: marker via orthology, IEA based on Ddit3 (Rno)
- Ddr2: implicated via orthology, IEA based on DDR2 (Hsa) | marker via orthology, IEA based on Ddr2 (Rno)
- Dgat2: marker via orthology, IEA based on DGAT2 (Hsa)
- Dkk1: implicated via orthology, IEA based on Dkk1 (Rno)
- Dll4 (delta like canonical Notch ligand 4): marker via orthology, IEA based on Dll4 (Rno)
- Eef1a1 (eukaryotic translation elongation factor 1 alpha 1): marker via orthology, IEA based on Eef1a1 (Rno)
- Efemp1: implicated via orthology, IEA based on efemp1 (Dre) | marker via orthology, IEA based on EFEMP1 (Hsa)
- Efemp2: marker via orthology, IEA based on Efemp2 (Rno)
- Egr1: marker via orthology, IEA based on EGR1 (Hsa)
- Eif2ak3: marker via orthology, IEA based on Eif2ak3 (Rno)
- Enpp1: implicated, TAS (Enpp1<ttw>) PMID:8055108; TAS (Enpp1<ttw>) PMID:7344126
- Epas1: marker via orthology, IEA based on EPAS1 (Hsa)
- Epo: implicated via orthology, IEA based on EPO (Hsa)
- Erg: implicated, TAS (Erg<tm1.1Iwamo>) PMID:26097038
- Ern1: marker via orthology, IEA based on Ern1 (Rno)
- Errfi1: implicated, TAS (Errfi1<tm1Gvw>) PMID:16087873
- Esr1: implicated via orthology, IEA based on ESR1 (Hsa)
- Esr2: implicated via orthology, IEA based on ESR2 (Hsa)
- F2: implicated via orthology, IEA based on F2 (Hsa)
- Fas: marker via orthology, IEA based on Fas (Rno)
- Fcgr2b: implicated via orthology, IEA based on FCGR2A (Hsa)
- Fcgr3: implicated via orthology, IEA based on FCGR2A (Hsa)
- Fgfr1: implicated via orthology, IEA based on FGFR1 (Hsa)
- Flt1: marker via orthology, IEA based on FLT1 (Hsa)
- Fn1: marker via orthology, IEA based on FN1 (Hsa)
- Frzb: implicated via orthology, IEA based on FRZB (Hsa)
- Gdf5: implicated via orthology, IEA based on GDF5 (Hsa) | implicated, TAS (Gdf5<Rgsc451>) PMID:17656374
- Gh: marker via orthology, IEA based on GH1 (Hsa)
- Ghr: implicated via orthology, IEA based on GHR (Hsa)
- Gsr: marker via orthology, IEA based on GSR (Hsa)
- Hbp1: marker via orthology, IEA based on HBP1 (Hsa)
- Hfe (homeostatic iron regulator): implicated via orthology, IEA based on HFE (Hsa)
- Hif1a: marker via orthology, IEA based on HIF1A (Hsa)
- Hmgb1: marker via orthology, IEA based on HMGB1 (Hsa)
- Hmgb2: marker via orthology, IEA based on HMGB2 (Hsa)
- Hsp90aa1: marker via orthology, IEA based on HSP90AA1 (Hsa)
- Hspa1a: implicated via orthology, IEA based on Hspa1b (Rno)
- Hspa1b: implicated via orthology, IEA based on Hspa1b (Rno)
- Hspa5: marker via orthology, IEA based on Hspa5 (Rno)
- Ifna13: marker via orthology, IEA based on Ifna1 (Rno)
- Ifna15: marker via orthology, IEA based on Ifna1 (Rno)
- Ifna16: marker via orthology, IEA based on Ifna1 (Rno)
- Ifna6: marker via orthology, IEA based on Ifna1 (Rno)
- Ifna9: marker via orthology, IEA based on Ifna1 (Rno)
- Igf1: marker via orthology, IEA based on IGF1 (Hsa); IEA based on Igf1 (Rno)
- Igf1r: marker via orthology, IEA based on IGF1R (Hsa)
- Igf2: marker via orthology, IEA based on IGF2 (Hsa)
- Igfbp3: marker via orthology, IEA based on IGFBP3 (Hsa)
- Ihh: marker via orthology, IEA based on IHH (Hsa), Ihh (Rno)
- Il1a: marker via orthology, IEA based on IL1A (Hsa), Il1a (Rno)
- Il1b: marker via orthology, IEA based on Il1b (Rno)
- Il2: marker via orthology, IEA based on IL2 (Hsa)
- Il4: implicated via orthology, IEA based on IL4 (Hsa), Il4 (Rno); IEA based on IL4 (Hsa)
- Il4ra: implicated via orthology, IEA based on IL4R (Hsa) | marker via orthology, IEA based on IL4R (Hsa)
- Il5 (interleukin 5): marker via orthology, IEA based on IL5 (Hsa)
- Ins1: marker via orthology, IEA based on INS (Hsa)
- Ins2: marker via orthology, IEA based on INS (Hsa)
- Jag1: marker via orthology, IEA based on JAG1 (Hsa)
- Kl: implicated via orthology, IEA based on KL (Hsa)
- Lep: marker via orthology, IEA based on LEP (Hsa)
- Lepr (leptin receptor): implicated via orthology, IEA based on LEPR (Hsa) | marker via orthology, IEA based on LEPR (Hsa)
- Lpar1: implicated via orthology, IEA based on LPAR1 (Hsa)
- Lrp5: implicated via orthology, IEA based on LRP5 (Hsa)
- Lrpap1: marker via orthology, IEA based on Lrpap1 (Rno)
- Malat1 (metastasis associated lung adenocarcinoma transcript 1 (non-coding RNA)): marker via orthology, IEA based on MALAT1 (Hsa)
- Map1lc3a: marker via orthology, IEA based on Map1lc3a (Rno)
- Map1lc3b (microtubule-associated protein 1 light chain 3 beta): marker via orthology, IEA based on Map1lc3b (Rno)
- Mapk3: marker via orthology, IEA based on Mapk3 (Rno)
- Matn3: implicated, TAS (Matn3<tm1Brd>) PMID:16877353 | implicated via orthology, IEA based on MATN3 (Hsa)
- Mir146: marker via orthology, IEA based on MIR146A (Hsa)
- Mir34a: marker via orthology, IEA based on MIR34A (Hsa)
- Mmp13: marker via orthology, IEA based on Mmp13 (Rno) | implicated via orthology, IEA based on MMP13 (Hsa)
- Mmp1a: marker via orthology, IEA based on MMP1 (Hsa), Mmp1 (Rno)
- Mmp1b: marker via orthology, IEA based on MMP1 (Hsa)
- Mmp2: marker via orthology, IEA based on MMP2 (Hsa)
- Mmp3: marker via orthology, IEA based on MMP3 (Hsa) | implicated via orthology, IEA based on MMP3 (Hsa), Mmp3 (Rno)
- Mmp8: marker via orthology, IEA based on MMP8 (Hsa)
- Mmp9: marker via orthology, IEA based on MMP9 (Hsa)
- Myl3: implicated, TAS (Myl3<tm1a(EUCOMM)Hmgu>) PMID:37794006
- Napepld: marker via orthology, IEA based on Napepld (Rno)
- Ncam1: marker via orthology, IEA based on Ncam1 (Rno)
- Ncor2: implicated via orthology, IEA based on NCOR2 (Hsa)
- Nfatc1: marker via orthology, IEA based on Nfatc1 (Rno)
- Ngf (nerve growth factor): implicated via orthology, IEA based on Ngf (Rno)
- Pecam1: marker via orthology, IEA based on Pecam1 (Rno)
- Penk: marker via orthology, IEA based on Penk (Rno)
- Pik3r1: marker via orthology, IEA based on PIK3R1 (Hsa)
- Pomc: implicated via orthology, IEA based on POMC (Hsa)
- Ptger2: implicated via orthology, IEA based on Ptger2 (Rno)
- Ptges: marker via orthology, IEA based on Ptges (Rno)
- Ptgs2: implicated via orthology, IEA based on PTGS2 (Hsa) | marker via orthology, IEA based on Ptgs2 (Rno)
- Rps6: marker via orthology, IEA based on Rps6 (Rno)
- Serpina1a: marker via orthology, IEA based on SERPINA1 (Hsa), Serpina1 (Rno)
- Serpina1b: marker via orthology, IEA based on SERPINA1 (Hsa), Serpina1 (Rno)
- Serpina1c: marker via orthology, IEA based on SERPINA1 (Hsa), Serpina1 (Rno)
- Serpina1d: marker via orthology, IEA based on SERPINA1 (Hsa), Serpina1 (Rno)
- Serpina1e: marker via orthology, IEA based on SERPINA1 (Hsa), Serpina1 (Rno)
- Slc26a2: implicated via orthology, IEA based on SLC26A2 (Hsa)
- Smad3: implicated, TAS (Smad3<tm1Cxd>) PMID:11285272
- Tent5a: implicated via orthology, IEA based on TENT5A (Hsa)
- Tgfa: marker via orthology, IEA based on TGFA (Hsa), Tgfa (Rno)
- Tgfbr1: implicated, TAS (Tgfbr1<tm1.1Karl>) PMID:28716756
- Tgfbr2: implicated via orthology, IEA based on TGFBR2 (Hsa)
- Tnfrsf10b: marker via orthology, IEA based on Tnfrsf10b (Rno)
- Tnfrsf11b: implicated via orthology, IEA based on TNFRSF11B (Hsa)
- Tnfsf10 (tumor necrosis factor (ligand) superfamily, member 10): marker via orthology, IEA based on Tnfsf10 (Rno)
- Trpv1: implicated via orthology, IEA based on Trpv1 (Rno)
- Trpv4: implicated via orthology, IEA based on TRPV4 (Hsa)
- Ulk1: marker via orthology, IEA based on Ulk1 (Rno)
